# MaTAR25

Organism: Homo sapiens
Source: LncTarD

Positively regulated targets (1):
- Tensin1: Breast cancer, transcriptional regulation, cell viability(+);cell migration(+);cell invasion(+);cancer progression(+);cell metastasis(+); PMID 33353933
